Organism: Homo sapiens
Source: Enrichr library Rummagene transcription factors
Set type: gene sets mined from supplementary tables of open-access papers
Resource: https://rummagene.com/

Genes (1720):
AFF1, KIF24, ANXA2P2, KMT2A, TOR3A, USP1, VAPB, PRDX4, ADK, SAP30, MCFD2, ATF7IP, TSLIG3B, SMPD4, COX20, DMXL1, APH1A, KATNAL1, EIF3K, PDE8A, RBM4, CSTF1, KIF4A, ESYT1, MED25,
DENND3, KDM2A, FBXL12, SLC25A3, RUFY2, MAPDA, CCNE2, TRIM45, RRP7A, DEK, ERLIN1, NCAPG, SCAND1, PDCL, CDC6, SHMT1, TMEM214, ALG10B, MYO19, SMURF2, YTHDC2, PGAP1, LLGL2, PWWP2A, COX8A,
RALY, PDK1, DCAF1, METTL21A, H4C5, IRAK4, NUDT21, RNF187, FOXRED2, CDKN2C, PPIB, CAD, LBR, BARD1, LIN54, TNFRSF10D, UQCRFS1P1, BRI3BP, UBE2T, PRKAA1, DCAKD, SPPL2A, VGLL4, ANXA5, PPP2CA,
CELF1, CGGBP1, H4C12, SPTY2D1, NFKBIA, RMND1, AATF, GPR3, PHF13, TMEM68, TMEM64, ABHD3, MEIS2, ARRDC3, TRNAU1AP, CREBZF, SPIN4, KMT5A, PPP1R12C, HSPA8, YWHAE, IFNGR2, CAND1, KLF5, SIN3A,
MMAA, R3HCC1L, RNF168, CCDC14, ITGB1, PHTF2, PLSCR1, BRAT1, SERINC5, SYCE2, CENPK, ZNF184, IPO9, CASP6, POLR1E, NDUFV2, CAMK2N2, POLA1, TAF11, CYB561A3, VDAC1, IFT122, CDK5RAP2, DNAJA3, GTSE1,
LDAF1, TNPO2, ATG10, PSMG1, GGNBP2, MAPK6, KANSL1, LMNB1, FZD5, CEP63, RELL1, ARHGAP35, POU2F1, TMEM97, SNAP23, HELLS, LCORL, ZNRF2, UCHL5, NR3C1, WAC, NUP85, TCAF1, FUS, CENPP,
DDX39A, CALM2, NFATC3, TDP1, POLR2A, AKR1A1, RMDN1, SLC25A35, ACP1, ZFP91, RANGAP1, MLEC, VIM, TMEM18, ACOT7, ISY1-RAB43, MED17, RFC1, TGOLN2, TCAIM, HNRNPA3, SMC5, RAD9B, NDE1, SYNCRIP,
CENPS-CORT, NEK4, SMS, ANLN, CLK1, DDX42, FLVCR1, DYNC2I2, MSH5, NSD2, CFL1, H4C4, PMVK, SLC2A1, SND1, MON1B, CYRIB, DIAPH1, PABPC4, AP4E1, RFC4, PDXDC2P, TF, SERGEF, KANSL2,
TUBA1B, ADAT1, CBX3, TNPO3, OXCT1, TCEA1, DDX18, DESI2, CENPC, KRR1, TM2D3, CEP55, HSPA9, TIPIN, TUBB, NPC1, TMEM37, APEX2, TBX3, MMS22L, INKA2, MAZ, SETD3, MRPL24, TRMT2B,
PPM1G, ZNF263, SRSF7, ZCRB1, HSPD1, TPT1, SRSF6, CCP110, PARP1, TBC1D15, DEPDC5, LRRFIP2, TXNDC16, SYNGR4, ALKBH5, POMK, DEGS1, CCDC82, ILKAP, SSRP1, NUP210, CEP152, RAD52, AP5S1, RPAP3,
VOPP1, FMC1-LUC7L2, NUDT15, EIF4A2, SPAG5, FAM24B, LANCL2, MAEA, HNRNPR, H4C9, SAE1, PYCR2, TNPO1, ATAD3B, FANCB, QTMAN, ZNF143, GOT1, EIF4B, APEX1, RFC2, ARMC1, ANXA2, SIRT1, BRPF1,
DHX30, LONP1, ZNF354B, NFYC, TIFA, CAPZA1, TUBB6, RUSC1, POFUT4, BLTP3B, MPDU1, H2AZ2, AKAP1, SOCS7, FAM117B, SLC25A28, ZSWIM7, KLHL24, MBOAT1, KIF2C, MRPL34, PCM1, CDKAL1, MPPE1, TBCD,
MED10, B3GALT4, EEF1AKMT1, EID1, CXCL2, PPP1CB, ATXN2, ZNF274, SIK3, HCN3, OSTM1, VIRMA, SLC22A4, CYP46A1, ZNF282, VRK2, KHDC1, FEN1, ANAPC1, PARD6B, AP2S1, TTC28, SLC71A1, PPP5C, PATL1,
IST1, AGGF1, OGG1, UPF3B, CCNT2, CDCA7, FANCC, AUNIP, TNFAIP8, VPS26C, SPRED2, SPECC1, RPLP1, NFE2L2, DCLRE1C, ATL3, ORC3, ANKRD37, CARHSP1, DHFR2, STK26, STAG2, FBXO5, SLC1A5, CDK1,
SFT2D2, SP1, COQ8A, FTH1, EIF5A, UBE2D2, NABP2, PSMG2, SEL1L3, ATR, STAU1, CRTAP, METTL17, VTA1, COMMD4, POLA2, CFAP418, SIAH2, PTBP2, H2BC13, MYBL1, RBMX, HSPBAP1, DNAJC1, YOD1,
PRKCE, TM9SF3, METAP1D, USP6, WDR33, MCRIP1, CKAP2, UGGT2, TMEM109, SSU72, COX5A, TCERG1, EPS15, GTF3C2, H2BC11, PIGW, GGCT, TMEM106C, ANKRD17, BFAR, CENPV, NUP205, ANKRD11, SF1, RPS16,
PIGU, CYREN, ABCF1, PARP2, GCN1, FTSJ1, RTN4, TCP11L1, CLASP2, CENPS, TMCO4, EMP2, AGA, VKORC1, YWHAZ, USP22, MED18, GEMIN8, SAYSD1, ZNF219, EIF2S2, POLE2, NFIC, AIG1, DNAH14,
METTL2B, NELFA, SPRED1, PLPBP, GPANK1, PKN3, WDR4, CYP20A1, SNRPG, GARRE1, CDCA7L, FAM168A, ID3, POLR2M, CITED2, NEURL1B, MBNL1, MTR, ZFAND6, TMEM14B, SLC35F6, QSER1, DUT, H4C15, FAF1,
RASSF1, CDKN2AIP, NUTF2, RPSA2, RPS6KA5, HNRNPLL, MTA2, USP4, MAGOHB, MAD2L1BP, PGAP2, KCTD2, NUCKS1, DCPS, ZNF451, ARID3B, PIR, GPBP1, FANCI, ORAI1, CBX2, DMTF1, E2F7, H4C13, RAVER2,
RAB1B, LIN9, RPL23A, MDM2, ARPC5, BAG6, LARP4, GABARAPL1, PPP2R3C, ARPP19, NANP, MGAT1, TERF2, SCNM1, POLR2H, CEBPG, CORO1C, HAUS2, MIS18A, APPL1, TCF19, DUSP14, ATP6V0B, RRM1, CCDC167,
OXR1, MDC1, RANBP1, CLSPN, RIPK2, FMC1, TFB1M, SLC39A1, MAFF, MAP3K5, CEP192, TMEM263, MRPL14, AHCY, TOMM5, ZFP90, STT3B, NGLY1, CLIP1, EXOC5, TMEM222, RBL1, SIK2, PSIP1, RHEB,
WRAP73, PPP3R1, PRIM1, UBE2R2, C5, MEX3C, IQGAP1, GPD2, ZBTB5, WWOX, CAV1, MCM8, HJURP, RBPJ, TRA2B, RNASEH2A, METTL2A, ELOVL5, FIGNL1, STIL, IMPDH2, BRWD1, HAUS5, PDHA1, PC,
SUZ12, AGBL3, NFKBIZ, NADK2, NHLRC3, ITGB3BP, KLHDC2, RNF145, GMNN, DYM, TPR, XRN1, ZBTB37, ILF3, TGIF1, NR2F2, MUTYH, SYPL1, PTPMT1, ENO1, GTF2A1, FANCE, CAB39L, NCAPH, IDE,
AJUBA, TEX30, RASA2, ATG13, SP3, FKBP5, COG1, E2F2, NUCLEOLIN, NFKBID, PWWP3A, PAFAH1B2, PARS2, RNF227, CENATAC, DENND4B, AFG3L2, SFXN2, PHF3, UBAP2, DDX23, SPEN, TMEM126B, STRN, RBBP4,
HNRNPH3, SMAD2, MT1X, MED14, SRPK1, RNF4, UQCC2, RFC5, SQSTM1, SLC36A4, SDHAF1, CYP51A1, E2F3, TMC5, GPSM2, SGMS1, GET1, HINT1, AP1S2, DPY30, CIAO2A, STRADA, RAC1, MEX3B, GCFC2,
CD320, UCHL3, C2CD5, PLK4, MOV10, BUB1B, ALMS1, PRR11, NDC80, RLIM, TMEM41B, DHTKD1, KLHL20, FAHD2A, PPIF, AMD1, LNPK, RANGRF, TP53BP1, JUND, WEE1, CARS1, BMP2K, GFOD2, PTPDC1,
SLC39A8, KBTBD2, GABARAP, NENF, NKTR, EXOSC9, MT2A, TBC1D5, RACGAP1, NMI, ABHD11, BLMH, POLE4, SEMA4B, DDX21, HAT1, NFIA, KLHL27, ZDHHC24, CTDSPL2, UBC, TRIR, BUB3, ANKRD13B, ZNF473,
POLD3, PPP4R3A, SZRD1, RPL39L, GATAD2A, BLOC1S5, DNAJC13, THUMPD2, EBP, RAB1C, MRPL40, DHX9, SSX2IP, CRY1, SLC38A1, FNTB, CPAP, SAFB, TZMP1, MYBL2, ABHD5, BRIP1, TIMM8A, SCAPER, HNRNPUL1,
UBE2Q1, FARSB, ALDOA, AARS1, TM9SF1, DGCR6L, MAD2L1, CASP8AP2, TMEM11, ZNF878, MECOM, TMEM39B, TSEN34, WNK1, LEMD3, CDH24, IQCC, GANAB, SLC6A6, SPINDOC, YTHDF2, NPM1, DKC1, NCAPG2, ZNF292,
PPP1R7, MRPL17, NOM1, SNRPB, TRIM33, PBK, MFSD11, EXOSC2, ANKLE2, RAD51, SRSF10, MAML1, SPATA33, L2HGDH, DMTN, SETSIP, DDB2, NIPA2, NFX1, HNRNPA0, MRPL16, SUGP2, PARK7, THRAP3, HLTF,
TDP2, DDX55, MOCOS, TMPO, E2F8, MICB, VAMP4, BRD2, ESYT2, CDC25A, HLCS, MAST2, EIF2S1, RCC2, TBP, SNRNP70, SPICE1, HMGN2, LETM2, NUP42, MPHOSPH9, CFAP20, PRKCI, ACBD5, H2AZ1,
SMIM13, PDS5B, NCOA5, SP4, TPP2, TBCB, FBXO9, ATG5, WDR53, JPT2, PARP12, KRAS, CNBP, FCHO2, RFX2, MTHFD2, PARP4, LSM4, GPR180, DNA2, EXOSC8, ZNF644, ZBTB14, RIF1, UBE2V2,
TMEM170A, UBXN2A, FBXO33, UCP2, FOXM1, FNDC3A, ARHGAP1, EFL1, TIMM21, DOLK, PRPS2, GABPB2, TXLNA, CHRAC1, TASOR, HSPA4L, IPO7, EIF5AL1, MUS81, ZNF136, ZNF706, TSR1, SRRM1, OTUD7B, TIMELESS,
DPY19L4, CENPF, UQCRFS1, GABPB1, DVL3, TRIB1, TDG, TLE3, NAA50, FOXN2, DCUN1D4, GDI2, MPHOSPH6, BRIX1, USP39, TNIK, USP42, TMEM107, MRPS26, ZNF770, BTD, TEX9, JRKL, NAP1L1, PPP1R10,
CIB1, CEP350, MFN2, LSM2, TMEM116, DNAJC9, MTG1, LRR1, TPM3, SRSF1, NT5M, DDX39B, ETAA1, RGS2, UBB, PPP1R37, NFKBIB, PMS1, GORASP2, GEMIN4, LAGE3, PPM1D, CENPM, MCIDAS, CMPK1,
NBEAL2, DDX6, SEH1L, TRIM13, ARL6IP6, MAP3K14, TNFRSF10C, FAM76B, LIMK2, ASCC3, TMCO6, MTHFS, APOLD1, HES1, LRP12, NFATC2IP, TMEM158, SFI1, MRPL15, DDX19A, PCBP1, ASH2L, UBE2N, SHTN1, NSUN5P2,
UFL1, CLK2, TPGS2, IGF2BP1, SKP2, MTHFD1, CDKN2D, EXOSC5, HMGB1, CCAR1, SDC4, TRPM7, NEMP2, PI4K2B, TMA16, ZCCHC3, RNASEH2C, SRSF3, RFC3, RNPS1, PNP, CRB1, RSPH3, YBEY, NCAPH2,
ACVR1, ACSL4, ZNF397, ZNF239, NVL, EPC1, ATP2B1, SSBP2, ANP32E, TNFRSF10A, CEP97, PIGF, ACTN4, CDCA2, SELENOH, GBA1, GOLIM4, MKI67, G3BP2, KHDC1L, SLC25A36, CEP44, MIMS2, JADE2, DCBLD2,
PDE4DIP, ID1, IER5, SKA2, GABARAPL3, ZNF445, PCBD2, CCDC18, BAZ1B, VPS45, TIAL1, PHLPP1, USP36, PRMT3, SPART, LRRC40, UBE2D3, KLHL21, RAD54B, RP2, CXCL3, ADSS2, ERI1, SUPT16H, HMGA1,
KPNA3, HNRNPU, METTL13, WDR6, RPRD2, SH3GL1, TMEM209, UNK, METTL25, PRDX1, H6PD, NSUN5, COQ2, DHRS13, RBM10, BTAF1, SETMAR, MELK, PPOX, TMEM175, CDK2, ESR2, KNTC1, PSAT1, CCDC7,
SERF2, SLC25A19, MCM6, KEAP1, SNX12, DCLRE1B, ATP6V1C1, PARN, SLC30A7, NR1D2, TRA2A, PSMA1, ZDHHC13, AGFG2, EPM2A, YEATS4, ECPAS, ACTL6A, AKIRIN2, SMC1A, NME6, TINF2, TEX2, YWHAH, SREK1,
UBXN4, RBM39, MBLAC2, TAF1B, UBTF, RBBP7, MRPL37, CHCHD3, KIF2A, RSRC1, MCM3, BMF, ZC3H10, FRMD8, GUSB, PKM, H4C3, FNBP4, PPP1R15B, B2M, RBFA, NBN, PDXP, ATF3, KDM6A,
MPC2, CNOT10, SSR3, PTK2, FH, ISOC1, CD164, DOK1, MIF, EEF2K, CPEB3, CEP78, ARHGEF39, CXXC1, C8orf44-SGK3, ST3GAL3, HEATR1, ZNF398, EMC9, ZFP62, FANCL, NDUFAF6, PRPF19, ZC3HAV1, TM2D1,
HADH, ACVR1B, TMX1, XPO1, NCAPD3, GON7, FOXO3, STON2, VHL, SPATS2, MGME1, SNAPIN, SOD2, MIS12, RAD23A, LRP6, KHDC4, SCAF11, TAF5, PRELID3A, ACTR6, SCAP, STYK1, CACYBP, CD2AP,
CEP135, MCM7, CLCC1, PRMT6, ASTE1, RNF169, DENND4A, MACIR, KPNB1, EXOSC3, AUP1, UBA2, CNOT9, TMUB2, ZBTB20, TYMS, ZBTB35, ARHGAP19, KIF1B, WDR76, APTX, RCC1, LNPEP, CLIC4, TAF3,
ZNF367, TERF1, PPP2R5A, SLC25A11, ISY1, OBI1, NCOA2, NUF2, DHCR7, NOLC1, POGZ, GINS3, ZNF324, B3GALNT2, TOR1AIP1, DENND1A, PIGC, GORAB, JTB, PTMA, HACD3, CHERP, EXO1, RNASEH2B, HAUS8,
LAS1L, CENPI, MAP3K3, PREX1, ZNF524, DUSP12, SLTM, R3HDM2, TTF1, CDC45, H2BC26, CLN6, SMARCA4, LSR, ARF6, CRCP, MYO18A, RCOR3, FANCA, RPL39, CASP2, EIF4EBP1, WDFY2, ATAD2, LRRCC1,
MGST3, TADA1, SPAG9, TSFM, CREM, SNRPGP15, SNRPA1, PSMC3, ZBED5, NOP56, THEM4, GRPEL2, OSGIN2, STK35, H4C1, PHF6, TPT1P8, AP4M1, HAUS4, GPHN, HP1BP3, PTAR1, H4C8, TTC23, RPS4X,
WDR45, ZNF324B, UNG, UHRF1, TMEM14DP, ZBTB25, CLTA, PCNA, SMARCC1, NDUFB1, SET, GSK3B, PICALM, FBXL5, GBE1, COP1, ANP32B, KCNAB2, CISD2, TMEM14EP, MORF4L1, KCMF1, DIPK2A, IMMT, ITPRID2,
YARS1, HSPH1, XYLB, MRPS27, MICU2, TATDN2, H4C11, COPS3, ZC3H6, H4C2, CDCA4, RPL22L1, MSL2, MTERF1, LTN1, ZMAT1, PACC1, TRAPPC9, GTF2H4, GTF2H1, CNOT8, COLGALT1, ZNF384, TASOR2, WSB2,
PTGES3, PPIA, HNRNPAB, SOAT1, PUM1, MESD, MIER1, PPIG, E2F1, DDX1, NFIB, N4BP2, PLD1, ACTR1B, FAHD2B, PDIK1L, KIF4B, SNX13, RAP1B, ECE1, TRIP11, VPS35L, SLC3A2, SEC11A, JADE1,
CXCL1, MGA, EIF2S3, RAI1, HASPIN, PRDM10, DGCR8, F11R, HNRNPD, HSF2, CA13, SPC25, NUP58, SEC63, NOP58, CCN1, SIVA1, PIGA, KYAT1, CCND3, DEPDC1B, UBE2NL, ENOPH1, SRSF11, ERMARD,
HDAC6, SGK3, ACVR2B, ZNF180, EIF3D, VCPKMT, RPP21, SHROOM1, TRIQK, DCLRE1A, LRP8, MXI1, SDHC, BANF1, MRE11, SCYL3, HAUS1, EIF1B, MCM9, KIF13B, TMEM59, WDR7, H4C14, ORC6, PFKM,
IMP3, PAN2, VANGL1, CDKN1A, RBBP8, SFXN5, SECISBP2, RNF34, CREG1, TMEM9, ELF1, DHFR, MINDY2, NUCB2, BCL7B, SOCS5, RPSA, LSM8, OLA1, SNRK, FNTA, DSN1, FBXO42, ASXL1, PHTF1,
KCNK5, SLC25A24, CCNL1, SNRNP40, FCHSD2, ALDH4A1, MLH1, POLH, FAM220A, LDHA, BORA, FAM161A, ICE2, DSCC1, CTDSP1, ARPC1A, SRSF4, MBTPS1, MSH2, TMEM14C, POLE, DYRK1A, CCDC34, EGR1, RAB8A,
AKAP11, NAPEPLD, CHMP1B, ARRB2, DDX46, RMND5B, MIS18BP1, H4C16, NUP155, CCNT1, DHX35, PDXDC1, SLF2, HSD17B4, ALDH16A1, TTC33, CIZ1, DIDO1, CDK19, SLC29A2, RAD51D, PPT1, U2SURP, MCM2, ATAD3A,
SLC5A3, CHAF1B, STMP1, PIM1, PBRM1, CNOT1, KCTD3, RIT1, ACAD9, PSMA3, GALE, PSMC5, ANAPC11, ELK4, NUMA1, APAF1, CENPU, EFHB, CEP120, DHCR24, OSBPL8, CS, MATR3, DNAJC11, KIF18A,
CALU, EEF1G, ZNF672, KIF18B, UMPS, KIF23, TNFRSF10B, PMM1, CTPS1, H3-5, DDX5, DCAF6, COX17, LIG1, STARD7, MACROD1, LASP1, PA2G4, TAF12, ATAD3C, RPL31, FAM24A, KCTD7, HNRNPK, CHCHD2,
MBD2, ATG7, SCAF1, DGKH, GUCD1, COMTD1, RTTN, EED, RNF8, ECI1, SESN1, DNMT1, THUMPD3, MED26, MAD2L2, CDC7, CENPL, CNOT11, RBM14-RBM4, NOC3L, ZNF18, POGLUT3, TIMM44, CENPH, TAGLN2,
PNRC2, PGRMC2, TRIM37, BRME1, ZYG11A, RAB27A, GOLPH3, CNP, PANK1, DNAJC10, MCM4, SNX24, ACTR3B, SFT2D3, NCAPD2, GMPS, THOC1, UTP23, OXSR1, PDF, LUC7L2, YWHAQ, ODAD1, RIC8B, SDHAF3,
TMEM38B, PURG, SMG9, BROX, AK2, SNRPD1, FUNDC2, PALB2, TAOK2, CNOT6L, LATS1, PRC1, FAM220BP, CHEK1, SUV39H1, PGK1, ZNF692, POC1A, UPF3A, PPCDC, CCT5, HNRNPH1, EIF2B5, GINS1, RBM34,
SMARCA5, FEM1C, ETFBKMT, SREBF2, PUM2, VARS2, MDM4, USP48, SMIM14, ACADM, TLCD1, UBAC1, SULT2B1, CBX5, SERBP1, SCCPDH, CANX, ELF2, RFX3, MAFG, H4C6, PPP1R3E, TUBGCP3, KIFC1, ALG10,
CPOX, VPS26A, KNOP1, DDX3X, MFAP1, SKA3, UBE2S, DGCR6, PTK2B, CHURC1-FNTB, RRP7BP, RBM6, HDAC2, HNRNPF, TADA2A, TRIM44, XRCC1, TUBGCP5, KIF15, NPAT, CHCHD2P9, USP32, COXFA4, ATAD5, ACOT9,
SMC3, ICE1, CRK, SMC4, DYNLT2B, COA7, TMEM165, ST7, EIF1AX, PEG10, LSM14A, EEIG2, UTP18, SPTAN1, EZH2, WRNIP1, WDR62, RPLP2, RIPK1, DHX15, RRM2, RARA, ARHGEF2, EIF1AY, H3-3A,
EIF1, DTYMK, CCT8, CBX1, RAP1BL, HMGN1, SMPD1, GADD45A, ARHGAP39, ZNF76, RMDN3, HMGB2, ABCB10, SUV39H2, RPS6KA3, POT1, BLM, NR4A2, FRMD8P1, RPRD1B, TUT4, RAD54L, PAICS, SORT1, ATXN2L,
CUL3, SOX6, DYNC1LI1, PCLAF, ACYP1, RBM14, NAP1L4, GINS2, AHCTF1, MICA, RABIF, ARL5A, SFR1, ELOVL6, ASF1B, TBC1D30, TTI1, BCL7C, PIP4P1, HEXB, NCOA7, CZIB, MSH6, LRBA, TTLL5,
REXO5, KLF11, HMCES, NR2C1, UHRF2, MRPL48, G6PC3, BMPR1A, PHF14, ZFP36L1, GLO1, CCNH, PHF1, HPF1, ZWILCH, KANTR, FAM111A, FBXO4, REEP3, CEP295, SLC38A2, RAD18, BRCA2, BBIP1, SKIDA1,
PDS5A, NEMP1, RPS6KC1, ASXL2, CCNE1, DYRK3, THAP11, SRPRA, EIF2S3B, TMBIM4, STMN1, PSMC3IP, SAC3D1, ING3, NUFIP2, DDI2, NTAQ1, NAB2, KLHL22, CSTF2T, CCDC83, HMGXB4, ABHD10, IVNS1ABP, CCM2,
TFRC, CYSTM1, ATP5MGL, C2CD3, ARID1A, CASP7, STXBP5, ATP5MG, KIF11, SUPT4H1, ESCO2, MND1, GART, KLF10, ZWINT, SETD4, EBAG9, RPRD1A, ZC3H14, LNP1

Set: PMC8160578-JCB 202009147 TableS4.xlsx-E2F1 targets-Genes N 1867 E2F1
Study: PMC8160578
